Gene set: Erythroplakia
Species: Homo sapiens
Database: Enrichr library Rare Diseases AutoRIF ARCHS4 Predictions
Set type: genes associated with a disease
Resource: https://amp.pharm.mssm.edu/geneshot/

Genes (200):
H2AX, XRCC5, POLA1, WDR5, KIF14, ZC3H12A, NCAPG, TAGLN2, TKT, TSR1, STIL, PPIF, MCM2, RFC3, ICAM1, HCFC1, DOT1L, HSPA9, RACGAP1, SPAG5, VARS1, MCM3, HNRNPU, ATAD2, POLD1,
RPA1, ASPM, PI4K2B, NUP188, CCNF, AURKB, CARM1, NUP205, TICRR, MAD2L1, MELK, DHX37, MTHFD1, SNRPB, G3BP1, RUMY4, PES1, CDC25C, SOCS1, SLC43A3, KPNA2, NIPAL4, CHAF1A, GRAMD1A, CHERP,
CNOT1, MASTL, CCNB2, TMPO, RCC1, NCAPD2, ETF1, SYNCRIP, CDCA8, PPM1G, SACK1D, CCT5, NPM1, EXO1, CDC6, RRM1, BUB1, TPX2, NAA50, NCAPH, ABCC1, PLK1, RAVER1, TOPBP1, MYBL2,
HNRNPA2B1, STK26, NCAPD3, CDCA2, ANO6, CCT6A, RFWD3, CDCA5, HASPIN, TCF19, PRKDC, HDGF, PTBP1, ARHGAP11A, KIF2C, HNRNPL, KIF20A, PAICS, PARP1, CKAP5, LRRC59, SNRPA, MSH2, NONO, SHCBP1,
CCNB1, CENPU, ECT2, IL27, U2AF2, NUP153, TRIP10, RCC2, FEN1, E2F1, DDX21, SRSF2, EIF5A, SF3B4, MCM4, DEPDC1B, SERBP1, CDC20, SKA3, RRM2, KIF4A, MCM5, HNRNPD, SMC4, EIF3B,
SSRP1, CSE1L, ILF3, HSPD1, DDX54, EHD1, SMC1A, HNRNPA3, NUSAP1, MCM7, KIF11, CIP2A, GATAD2A, NDC1, SRSF1, IL1RN, ZDHHC5, HNRNPUL1, LMNB2, INCENP, ZWINT, KIF15, UNG, CCNA2, KIF22,
DEPDC1, YBX1, TOP2A, LIG1, ESPL1, DCAF15, KIFC1, NFKB2, WDHD1, CAD, KIF23, HNRNPM, TYMS, TNIP1, BUB1B, HMGB2, NSUN2, TICAM1, IPO5, SMPD4, NEMP1, CAPRIN1, DSCC1, HJURP, TRAF1,
HEATR1, PA2G4, PLK4, TRIM28, VCL, CAPZB, HDAC1, EIF4G1, MEPCE, TACC3, FANCI, TFDP1, KHSRP, LMNB1, FOXM1, ZNF367, MCM10, HNRNPF, PTPN1, SRRT, PHF19, CEP55, NCAPG2, WDR1, HNRNPAB
